embryonic organ morphogenesis
Homo sapiens, Gene Ontology annotations

Morphogenesis, during the embryonic phase, of a tissue or tissues that work together to perform a specific function or functions. Morphogenesis is the process in which anatomical structures are generated and organized. Organs are commonly observed as visibly distinct structures, but may also exist as loosely associated clusters of cells that work together to perform a specific function or functions.

Identifier: GO:0048562
Parent terms: is a animal organ morphogenesis; is a embryonic morphogenesis; part of embryonic organ development
Child terms with annotated genes: embryonic heart tube morphogenesis (45); ear morphogenesis (55); embryonic eye morphogenesis (25); embryonic digestive tract morphogenesis (9); notochord morphogenesis (2); embryonic skeletal system morphogenesis (40); otic vesicle morphogenesis (5)
Aspect: biological process
Evidence codes: IEA electronic annotation; ISS sequence or structural similarity

Genes annotated directly (6):
- FGFR2 (fibroblast growth factor receptor 2): involved in, ISS; IEA
- FOXE1 (forkhead box E1): involved in, ISS
- NEUROD1 (neuronal differentiation 1): involved in, IEA; ISS PMID:9308961
- NIPBL (NIPBL cohesin loading factor): involved in, IEA
- NOG (noggin): involved in, IEA
- RBP4 (retinol binding protein 4): involved in, ISS; IEA

Further genes annotated to more specific terms (149):
- ACVR1 (activin A receptor type 1)
- ALDH1A3 (aldehyde dehydrogenase 1 family member A3)
- ALX1 (ALX homeobox 1)
- ANKRD24 (ankyrin repeat domain 24)
- APLNR (apelin receptor)
- ASB2 (ankyrin repeat and SOCS box containing 2)
- ATP6V1B1 (ATPase H+ transporting V1 subunit B1)
- ATP8A2 (ATPase phospholipid transporting 8A2)
- BBS4 (Bardet-Biedl syndrome 4)
- BBS5 (Bardet-Biedl syndrome 5)
- BBS7 (Bardet-Biedl syndrome 7)
- CCDC39 (coiled-coil domain 39 molecular ruler complex subunit)
- CCDC40 (coiled-coil domain 40 molecular ruler complex subunit)
- CEP290 (centrosomal protein 290)
- CHD7 (chromodomain helicase DNA binding protein 7)
- CLRN2 (clarin 2)
- COL2A1 (collagen type II alpha 1 chain)
- CRB2 (crumbs cell polarity complex component 2)
- CTNNB1 (catenin beta 1)
- DCANP1 (dendritic cell associated nuclear protein 1)
- DLL1 (delta like canonical Notch ligand 1)
- DNAAF1 (dynein axonemal assembly factor 1)
- DNAAF19 (dynein axonemal assembly factor 19)
- DSCAML1 (DS cell adhesion molecule like 1)
- DVL1 (dishevelled segment polarity protein 1)
- DVL2 (dishevelled segment polarity protein 2)
- DYNC2I1 (dynein 2 intermediate chain 1)
- EDNRA (endothelin receptor type A)
- EFEMP1 (EGF-like fibulin extracellular matrix protein 1)
- EIF4A3 (eukaryotic translation initiation factor 4A3)
- ENG (endoglin)
- EPHB2 (EPH receptor B2)
- EYA1 (EYA transcriptional coactivator and phosphatase 1)
- FBN1 (fibrillin 1)
- FBN2 (fibrillin 2)
- FOLR1 (folate receptor alpha)
- FOXF1 (forkhead box F1)
- FOXF2 (forkhead box F2)
- FOXH1 (forkhead box H1)
- FOXL2 (forkhead box L2)
- FOXN4 (forkhead box N4)
- FUZ (fuzzy planar cell polarity protein)
- FZD5 (frizzled class receptor 5)
- GATA4 (GATA binding protein 4)
- GSC (goosecoid homeobox)
- HAND1 (heart and neural crest derivatives expressed 1)
- HES1 (hes family bHLH transcription factor 1)
- HIPK1 (homeodomain interacting protein kinase 1)
- HIPK2 (homeodomain interacting protein kinase 2)
- HOXA1 (homeobox A1)
- HOXA11 (homeobox A11)
- HOXA3 (homeobox A3)
- HOXA4 (homeobox A4)
- HOXA9 (homeobox A9)
- HOXB3 (homeobox B3)
- HOXB4 (homeobox B4)
- HOXB9 (homeobox B9)
- HOXC11 (homeobox C11)
- HOXC4 (homeobox C4)
- HOXC9 (homeobox C9)
- HOXD11 (homeobox D11)
- HOXD3 (homeobox D3)
- HOXD4 (homeobox D4)
- HOXD9 (homeobox D9)
- HPN (hepsin)
- ID2 (inhibitor of DNA binding 2)
- IHH (Indian hedgehog signaling molecule)
- IRX5 (iroquois homeobox 5)
- KCNQ1 (potassium voltage-gated channel subfamily Q member 1)
- KDM2B (lysine demethylase 2B)
- LHX1 (LIM homeobox 1)
- MEF2C (myocyte enhancer factor 2C)
- MEGF8 (multiple EGF like domains 8)
- MESP1 (mesoderm posterior bHLH transcription factor 1)
- MFAP2 (microfibril associated protein 2)
- MFAP5 (microfibril associated protein 5)
- MICAL2 (microtubule associated monooxygenase, calponin and LIM domain containing 2)
- MKKS (MKKS centrosomal shuttling protein)
- MTHFD1 (methylenetetrahydrofolate dehydrogenase, cyclohydrolase and formyltetrahydrofolate synthetase 1)
- MTHFD1L (methylenetetrahydrofolate dehydrogenase (NADP+ dependent) 1 like)
- MYO3A (myosin IIIA)
- MYO3B (myosin IIIB)
- MYO6 (myosin VI)
- NDRG4 (NDRG family member 4)
- NECTIN1 (nectin cell adhesion molecule 1)
- NECTIN3 (nectin cell adhesion molecule 3)
- NEUROG1 (neurogenin 1)
- NKX2-5 (NK2 homeobox 5)
- NOTCH1 (notch receptor 1)
- NOTCH2 (notch receptor 2)
- NPHP3 (nephrocystin 3)
- OSR1 (odd-skipped related transcription factor 1)
- OSR2 (odd-skipped related transciption factor 2)
- OTOP1 (otopetrin 1)
- PAX2 (paired box 2)
- PAX8 (paired box 8)
- PDGFRA (platelet derived growth factor receptor alpha)
- PDZD7 (PDZ domain containing 7)
- PHACTR4 (phosphatase and actin regulator 4)
- PKD2 (polycystin 2, transient receptor potential cation channel)
- PLS1 (plastin 1)
- POU3F4 (POU class 3 homeobox 4)
- PPP1R35 (protein phosphatase 1 regulatory subunit 35)
- PROX1 (prospero homeobox 1)
- RARG (retinoic acid receptor gamma)
- RBPMS2 (RNA binding protein, mRNA processing factor 2)
- REST (RE1 silencing transcription factor)
- RYR2 (ryanodine receptor 2)
- SETDB2 (SET domain bifurcated histone lysine methyltransferase 2)
- SHH (sonic hedgehog signaling molecule)
- SIX1 (SIX homeobox 1)
- SIX2 (SIX homeobox 2)
- SIX3 (SIX homeobox 3)
- SLC44A4 (solute carrier family 44 member 4)
- SMO (smoothened, frizzled class receptor)
- SOBP (sine oculis binding protein homolog)
- SOD1 (superoxide dismutase 1)
- SOX11 (SRY-box transcription factor 11)
- SOX17 (SRY-box transcription factor 17)
- SOX18 (SRY-box transcription factor 18)
- SOX9 (SRY-box transcription factor 9)
- SPARC (secreted protein acidic and cysteine rich)
- SRF (serum response factor)
- STIL (STIL centriolar assembly protein)
- STRA6 (signaling receptor and transporter of retinol STRA6)
- STRC (stereocilin)
- TBX1 (T-box transcription factor 1)
- TBX18 (T-box transcription factor 18)
- TBX2 (T-box transcription factor 2)
- TBX20 (T-box transcription factor 20)
- TBX3 (T-box transcription factor 3)
- TCAP (titin-cap)
- TCF21 (transcription factor 21)
- TFAP2A (transcription factor AP-2 alpha)
- TGFBR1 (transforming growth factor beta receptor 1)
- TGFBR2 (transforming growth factor beta receptor 2)
- TH (tyrosine hydroxylase)
- TIFAB (TIFA inhibitor)
- TMIE (transmembrane inner ear)
- TPRN (taperin)
- TTC39C (tetratricopeptide repeat domain 39C)
- TWIST1 (twist family bHLH transcription factor 1)
- USH1C (USH1 protein network component harmonin)
- VANGL2 (VANGL planar cell polarity protein 2)
- WHRN (whirlin)
- WNT16 (Wnt family member 16)
- WNT5A (Wnt family member 5A)
- ZIC1 (Zic family zinc finger 1)
- ZIC3 (Zic family zinc finger 3)
